regulation of resting membrane potential (GO:0060075)
Rattus norvegicus, miEAA, GO Annotations indirect mature

microRNAs (1):
rno-miR-133a-3p
